Organism: Saccharomyces cerevisiae
Source: YeastEnrichr library GO Molecular Function 2018
Set type: genes annotated to a Gene Ontology molecular function

Genes (35):
- ABP140 (tRNA(Thr) (cytosine(32)-N(3))-methyltransferase)
- BMT2 (25S rRNA (adenine2142-N1)-methyltransferase)
- BMT5 (25S rRNA (uracil2634-N3)-methyltransferase)
- BMT6 (25S rRNA (uracil2843-N3)-methyltransferase)
- BUD23 (18S rRNA (guanine1575-N7)-methyltransferase)
- CRG1 (S-adenosylmethionine-dependent methyltransferase)
- EFM2 (S-adenosylmethionine-dependent methyltransferase)
- EFM6 (putative protein-lysine N-methyltransferase)
- GCV1 (glycine decarboxylase subunit T)
- HPM1 (protein-histidine N-methyltransferase)
- IME4 (mRNA (N6-adenosine)-methyltransferase)
- IRC15 (Irc15p)
- MRM2 (21S rRNA (uridine2791-2'-O) methyltransferase)
- MTQ1 (S-adenosylmethionine-dependent methyltransferase)
- MTQ2 (S-adenosylmethionine-dependent methyltransferase)
- NCL1 (tRNA (cytosine-C5-)-methyltransferase)
- NNT1 (S-adenosylmethionine-dependent methyltransferase)
- NOP2 (rRNA (cytosine-C5-)-methyltransferase NOP2)
- OMS1 (putative RNA methyltransferase)
- RCM1 (rRNA (cytosine-C5-)-methyltransferase RCM1)
- RKM5 (S-adenosylmethionine-dependent methyltransferase)
- RMT2 (protein-arginine N5-methyltransferase)
- SET5 (S-adenosylmethionine-dependent methyltransferase)
- SPB1 (27S pre-rRNA (guanosine2922-2'-O)-methyltransferase)
- TAE1 (N-terminal protein methyltransferase)
- TGS1 (RNA methyltransferase)
- TRM11 (tRNA (guanine-N2-)-methyltransferase)
- TRM112 (RNA methylation protein TRM112)
- TRM12 (tRNA(Phe) (4-demethylwyosine(37)-C(7)) aminocarboxypropyltransferase)
- TRM7 (tRNA methyltransferase TRM7)
- UPA1 (putative methyltransferase)
- UPA2 (putative methyltransferase)
- YMR027W (putative methyltransferase)
- YMR209C (uncharacterized protein)
- YNL092W (S-adenosylmethionine-dependent methyltransferase)

Set: methyltransferase activity (GO:0008168)
